Organism: Homo sapiens
Source: Harmonizome dataset GO Biological Process Annotations 2025
Set type: biological process
Association: gene-biological process associations from curated gene annotations
Measurement: association by literature curation

Genes (20):
BRME1, DCAF13, DDB1, EREG, FMN2, HSF2BP, MARF1, MEIKIN, MEIOB, MEIOC, PTEN, RBM46, SKA1, SKA2, SKA3, SPIRE1, SPIRE2, TRIM75, TUBB8, WEE2

Gene set: female meiotic nuclear division
Link: http://amigo.geneontology.org/amigo/term/GO:0007143
